# 16049480-GeneList

Organism: Homo sapiens
Source: Harmonizome dataset GeneSigDB Published Gene Signatures
Set type: PubMedID
Association: gene-PubMedID associations by PubMedID of publication reporting gene signature
Measurement: association by data aggregation

Genes (17):
- TNC (tenascin C)
- LTBP1 (latent transforming growth factor beta binding protein 1)
- ADIRF (adipogenesis regulatory factor)
- KYNU (kynureninase)
- MMP1 (matrix metallopeptidase 1)
- FSCN1 (fascin actin-bundling protein 1)
- NEDD9 (neural precursor cell expressed, developmentally down-regulated 9)
- PLAAT4 (phospholipase A and acyltransferase 4)
- CXCL1 (C-X-C motif chemokine ligand 1)
- EREG (epiregulin)
- LY6E (lymphocyte antigen 6 family member E)
- ANGPTL4 (angiopoietin like 4)
- ID1 (inhibitor of DNA binding 1)
- VCAM1 (vascular cell adhesion molecule 1)
- PTGS2 (prostaglandin-endoperoxide synthase 2)
- CXCR4 (C-X-C motif chemokine receptor 4)
- MAN1A1 (mannosidase alpha class 1A member 1)

Study: PMID:16049480
Link: http://genesigdb.org/genesigdb/signaturedetail.jsp?signatureId=16049480-GeneList
